Organism: Gallus gallus
Source: Gene Ontology annotations
Aspect: biological process
Evidence codes: IEA electronic annotation

Genes annotated directly (1):
- HAND2 (heart and neural crest derivatives expressed 2): involved in, IEA

GO term: positive regulation of semaphorin-plexin signaling pathway
Any process that activates or increases the frequency, rate or extent of semaphorin-plexin signaling pathway.
Identifier: GO:2001262
Synonyms: positive regulation of semaphorin-plexin signalling pathway
Parent terms: is a positive regulation of signal transduction; is a regulation of semaphorin-plexin signaling pathway
Regulates: positively regulates semaphorin-plexin signaling pathway
